GO term: ergosterol biosynthetic process
Species: Candida tropicalis MYA-3404
Database: Gene Ontology annotations
Description: The chemical reactions and pathways resulting in the formation of ergosterol, (22E)-ergosta-5,7,22-trien-3-beta-ol, a sterol found in ergot, yeast and moulds.
Identifier: GO:0006696
Synonyms: ergosterol anabolism; ergosterol biosynthesis; ergosterol formation; ergosterol synthesis
Parent terms: is a ergosterol metabolic process; is a sterol biosynthetic process; is a phytosteroid biosynthetic process; is a secondary alcohol biosynthetic process
Aspect: biological process
Evidence codes: IEA electronic annotation

Genes annotated directly: acts upstream of or within, IEA (15):
ADR1, UPC2, ERG24, CTRG_03653, CYB5, ERG9, ERG251, ERG27, ERG11, ERG2, ERG1, ERG7, ERG6, ERG3, ERG26
